COENZYME Q10 DEFICIENCY
Homo sapiens, Enrichr library DisGeNET

Set type: genes associated with a disease
Resource: https://www.disgenet.org

Genes (14):
COQ8A, PDSS1, PDSS2, COQ2, APTX, POLG, COQ7, COQ4, ETFDH, ANO10, COQ9, ATG5, MPV17, COQ6
